# negative regulation of iron ion import across plasma membrane

Organism: Rattus norvegicus
Source: Gene Ontology annotations
Aspect: biological process
Evidence codes: IEA electronic annotation; ISO sequence orthology

Any process that stops, prevents or reduces the frequency, rate or extent of iron ions import across plasma membrane.

Genes annotated directly (1):
- Iscu (iron-sulfur cluster assembly enzyme): involved in, IEA; ISO

Identifier: GO:1904439
Parent terms: is a negative regulation of iron ion transmembrane transport; is a regulation of iron ion import across plasma membrane
Regulates: negatively regulates iron ion import across plasma membrane
